Set: PAK1IP1
Species: Homo sapiens
Database: Enrichr library huMAP
Set type: proteins that physically interact with the named protein or belong to its complex
Resource: http://proteincomplexes.org/

Genes (89):
AATF, ABT1, BOP1, BRIX1, CCDC137, CCDC86, CHLSN, DDX18, DDX21, DDX24, DDX27, DDX31, DDX50, DDX54, DDX56, DHX30, DHX57, DKC1, EBNA1BP2, FTSJ3, FYTTD1, GLYR1, GNL2, GNL3, GTPBP4,
GZF1, HERC5, HP1BP3, IMP3, IMP4, KNOP1, KRI1, LARP1, LARP7, LIN28B, LLPH, MOV10, MPHOSPH10, MRTO4, MYBBP1A, MYEF2, NIFK, NIP7, NKRF, NOC3L, NOL12, NOP16, NOP2, NOP53, NOP56,
NSA2, NSD2, NVL, PES1, POP1, PPAN, PURA, RBM19, RBM28, RBM34, REXO4, RPF2, RPL13A, RPL15, RPL17, RPL26, RPL26L1, RPL7L1, RPS13, RPS24, RRP12, RRP15, RRP1B, RRP8, RRP9,
RRS1, RSL1D1, RSL24D1, SRP72, STAU1, STAU2, SURF6, TENT4B, TTF1, UPF1, ZC3HAV1, ZNF22, ZNF512, ZNF771
